PMC6491842-fnins-13-00392.nxml--Up-regulated
Homo sapiens, Enrichr library Rummagene signatures

Study: PMC6491842
Set type: gene sets mined from supplementary tables of open-access papers
Resource: https://rummagene.com/

Labelled up (24):
- NOTCH1 (notch receptor 1)
- ABCA1 (ATP binding cassette subfamily A member 1)
- KLF2 (KLF transcription factor 2)
- LDLRAD3 (low density lipoprotein receptor class A domain containing 3)
- HVCN1 (hydrogen voltage gated channel 1)
- ERBIN (erbb2 interacting protein)
- SLC7A2 (solute carrier family 7 member 2)
- CXCR4 (C-X-C motif chemokine receptor 4)
- PRELP (proline and arginine rich end leucine rich repeat protein)
- KANK1 (KN motif and ankyrin repeat domains 1)
- ARHGEF40 (Rho guanine nucleotide exchange factor 40)
- KLF4 (KLF transcription factor 4)
- LPP (LIM domain containing preferred translocation partner in lipoma)
- AHNAK (AHNAK nucleoprotein)
- POU3F2 (POU class 3 homeobox 2)
- ITPKB (inositol-trisphosphate 3-kinase B)
- AEBP1 (AE binding protein 1)
- HIPK2 (homeodomain interacting protein kinase 2)
- GFAP (glial fibrillary acidic protein)
- DRC11 (dynein regulatory complex subunit 11)
- DDR2 (discoidin domain receptor tyrosine kinase 2)
- GNG12 (G protein subunit gamma 12)
- SLC6A12 (solute carrier family 6 member 12)
- NOTCH2 (notch receptor 2)
